Disease: CEDNIK syndrome
Species: Mus musculus
Database: Rat Genome Database disease ontology annotations
Description: A syndrome that has material basis in homozygous mutation in the SNAP29 gene and characterized by a unique constellation of clinical manifestations including microcephaly, severe neurologic impairment, psychomotor retardation, failure to thrive, facial dysmoprhism, palmoplantar keratoderma and late-onset ichthyosis.
Identifier: DOID:0060337
Synonyms: cerebral dysgenesis, neuropathy, ichthyosis and keratoderma syndrome; cerebral dysgenesis, neuropathy, ichthyosis, and palmoplantar keratoderma syndrome
Parent terms: is a autosomal recessive disease; is a palmoplantar keratosis; is a Neurocutaneous Syndromes
Evidence codes: IAGP association of genotype and phenotype; ISO sequence orthology

Genes annotated directly (2):
- Snap29 (synaptosomal-associated protein 29): IAGP from MouseDO; ISO from CTD; ISO from OMIM; 1 more
- Tuba8 (tubulin, alpha 8): ISO from ClinVar PMID:18414213
